Organism: Homo sapiens
Source: GenCC gene-disease validity submissions

Genes (1):
- RAP1GDS1 (Rap1 GTPase-GDP dissociation stimulator 1): strong (autosomal recessive, PanelApp Australia) PMID:32431071 PMID:33875846

Disease: Alfadhel syndrome
Identifier: MONDO:0958001
